SNAPIN
Homo sapiens, miEAA, NPInter mature

microRNAs (30):
hsa-miR-1197, hsa-miR-1296-5p, hsa-miR-1301-3p, hsa-miR-196b-3p, hsa-miR-199a-5p, hsa-miR-199b-5p, hsa-miR-21-3p, hsa-miR-224-5p, hsa-miR-27b-3p, hsa-miR-300, hsa-miR-30b-3p, hsa-miR-30d-3p, hsa-miR-30e-3p, hsa-miR-3185, hsa-miR-326, hsa-miR-328-3p, hsa-miR-330-3p, hsa-miR-335-3p, hsa-miR-3529-5p, hsa-miR-379-3p, hsa-miR-381-3p, hsa-miR-409-5p, hsa-miR-488-3p, hsa-miR-539-3p, hsa-miR-548n,
hsa-miR-554, hsa-miR-579-3p, hsa-miR-590-3p, hsa-miR-877-3p, hsa-miR-9-5p
